Organism: Bos taurus
Source: Gene Ontology annotations
Aspect: molecular function
Evidence codes: IBA biological aspect of ancestor; IDA direct assay; IEA electronic annotation; ISS sequence or structural similarity

Genes annotated directly (6):
- BICD2 (BICD cargo adaptor 2): enables, IBA; IEA
- F1ML34: enables, IBA
- HOOK3 (hook microtubule tethering protein 3): enables, ISS
- PAFAH1B1 (platelet activating factor acetylhydrolase 1b regulatory subunit 1): enables, IDA PMID:11056532
- SNX5 (sorting nexin 5): enables, IBA
- SNX6 (sorting nexin 6): enables, IBA

Genes annotated directly: enables, IEA (5):
- BICD1 (BICD cargo adaptor 1)
- GSK3B (glycogen synthase kinase 3 beta)
- HTT (huntingtin)
- RUFY3 (RUN and FYVE domain containing 3)
- RUFY4 (RUN and FYVE domain containing 4)

GO term: dynactin binding
Binding to a dynactin complex; a large protein complex that activates dynein-based motor activity.
Identifier: GO:0034452
Parent terms: is a cytoskeletal protein binding
